LUC7L3 (Homo sapiens): relations recorded in MSigDB transcription factor motif sets

LUC7L3 has its expression controlled by AHR; AR; ATP12A; BPTF; CEBPA; CEBPG; E2F1; E2F4; ESRRA; FOXF2; FOXJ2; FOXM1; FOXO1; FOXO4; GATA1; GATA6; HNF1A; HOXA4; HOXA9; HSF1; IRF1; LEF1; LHX3; MAZ; MECOM.
LUC7L3 has its expression controlled by MEIS1; MYB; MYOD1; NKX2-1; NR3C1; ONECUT1; PAX2; PAX4; PAX6; PAX8; PBX1; PGR; PITX2; POU1F1; POU2F1; POU3F2; PRRX2; RB1; REPIN1; RREB1; RUNX1; RUNX2; SF1; SMAD3; SP1.
LUC7L3 has its expression controlled by STAT5A; STAT6; TEF; TFDP1; TFDP2; TP53; VSX1; YY1; ZBTB18; ZEB1; ZNF384.